# CCT196969

Organism: Homo sapiens
Source: DGIdb

Targets (5):
- BRAF (B-Raf proto-oncogene, serine/threonine kinase): inhibitor; GuideToPharmacology, JAX-CKB
- LCK (LCK proto-oncogene, Src family tyrosine kinase): inhibitor; GuideToPharmacology
- NRAS (NRAS proto-oncogene, GTPase): JAX-CKB
- RAF1 (Raf-1 proto-oncogene, serine/threonine kinase): inhibitor; GuideToPharmacology
- SRC (SRC proto-oncogene, non-receptor tyrosine kinase): inhibitor; GuideToPharmacology
